Renal pelvic epithelial cell, Urine
Homo sapiens, CellMarker 2.0

Papers: Urinary Single-Cell Profiling Captures the Cellular Diversity of the Kidney. Journal of the American Society of Nephrology : JASN 2021 (PMID 33531352)
Tissue: Urine
Condition: normal

Marker genes (2):
- KRT4 (keratin 4): experiment (PMID 33531352)
- KRT13 (keratin 13): experiment (PMID 33531352)
